Organism: Mus musculus
Source: Alliance of Genome Resources disease annotations
Evidence codes: IEA electronic annotation

Associated genes (1):
- Lgi1 (leucine-rich repeat LGI family, member 1): implicated via orthology, IEA based on LGI1 (Hsa)

Disease: developmental and epileptic encephalopathy 121
A developmental and epileptic encephalopathy that is characterized by neonatal- or infantile-onset epilepsy, global developmental delay or intellectual disability, and death in infancy, childhood, or early adulthood and that has material basis in homozygous mutation in the LGI1 gene on chromosome 10q23.
Identifier: DOID:0051090
Synonyms: DEE121
Parent terms: is a autosomal recessive disease; is a developmental and epileptic encephalopathy
